Compound: PD166326
Species: Homo sapiens
Database: DSigDB
Evidence: Therapeutic Target Database

Inhibitor (10):
PDGFRA, ABL1, KIT, SRC, EGFR, MAPK14, FGFR1, PDGFRB, ABL2, LCK
